# amelogenesis imperfecta hypomaturation type 2A5

Organism: Rattus norvegicus
Source: Alliance of Genome Resources disease annotations
Evidence codes: IEA electronic annotation

An amelogenesis imperfecta that has material basis in homozygous mutation in the SLC24A4 gene on chromosome 14q32.

Associated genes (1):
- Slc24a4 (solute carrier family 24 member 4): implicated via orthology, IEA based on SLC24A4 (Hsa)

Identifier: DOID:0110063
Synonyms: AI2A5; amelogenesis imperfecta, hypomaturation type, IIA5; amelogenesis imperfecta type IIA5; SLC24A4-RELATED DISORDER
Parent terms: is a autosomal recessive disease; is a Amelogenesis Imperfecta Hypomaturation Type
